Kinase: STK26 (serine/threonine kinase 26)
Organism: Homo sapiens
Source: KEA3, HIPPIE library
Content: binding partners from HIPPIE

Interacting proteins (149):
- MBP (myelin basic protein)
- ELAVL1 (ELAV like RNA binding protein 1)
- FAU (FAU ubiquitin like and ribosomal protein S30 fusion)
- MOB4 (MOB family member 4, phocein)
- ATP6V1H (ATPase H+ transporting V1 subunit H)
- PHKG2 (phosphorylase kinase catalytic subunit gamma 2)
- CTTNBP2NL (CTTNBP2 N-terminal like)
- CCDC6 (coiled-coil domain containing 6)
- STRN3 (striatin 3)
- HPT (hypoparathyroidism)
- STK25 (serine/threonine kinase 25)
- PGCKA1 (PDCD10 and GCKIII kinases associated 1)
- RPS24 (ribosomal protein S24)
- OGFOD1 (2-oxoglutarate and iron dependent oxygenase domain containing 1)
- UBXN1 (UBX domain protein 1)
- RPL23A (ribosomal protein L23a)
- PDCD10 (programmed cell death 10)
- RPS7 (ribosomal protein S7)
- RGS2 (regulator of G protein signaling 2)
- RPS27A (ribosomal protein S27a)
- SIKE1 (suppressor of IKBKE 1)
- RPL23 (ribosomal protein L23)
- IKBKB (inhibitor of nuclear factor kappa B kinase subunit beta)
- TNIK (TRAF2 and NCK interacting kinase)
- PRKCD (protein kinase C delta)
- SLC25A41 (solute carrier family 25 member 41)
- GRB14 (growth factor receptor bound protein 14)
- CSNK2A1 (casein kinase 2 alpha 1)
- NUDT21 (nudix hydrolase 21)
- RPS23 (ribosomal protein S23)
- CAPNS1 (calpain small subunit 1)
- RPS16 (ribosomal protein S16)
- CEP76 (centrosomal protein 76)
- TAOK3 (TAO kinase 3)
- RIPK4 (receptor interacting serine/threonine kinase 4)
- RPS15 (ribosomal protein S15)
- STRN (striatin)
- MAPK9 (mitogen-activated protein kinase 9)
- RPL22 (ribosomal protein L22)
- LGALS3BP (galectin 3 binding protein)
- FAM174A (family with sequence similarity 174 member A)
- AIFM1 (apoptosis inducing factor mitochondria associated 1)
- VIM (vimentin)
- RPS11 (ribosomal protein S11)
- SRPK1 (SRSF protein kinase 1)
- PSMC3 (proteasome 26S subunit, ATPase 3)
- CEP152 (centrosomal protein 152)
- RPL17 (ribosomal protein L17)
- CDC37L1 (cell division cycle 37 like 1, HSP90 cochaperone)
- RPL13 (ribosomal protein L13)
- SLMAP (sarcolemma associated protein)
- TWF2 (twinfilin actin binding protein 2)
- ATXN2L (ataxin 2 like)
- DLD (dihydrolipoamide dehydrogenase)
- CTTNBP2 (cortactin binding protein 2)
- SUMO2 (small ubiquitin like modifier 2)
- RPS29 (ribosomal protein S29)
- H1-4 (H1.4 linker histone, cluster member)
- RPS19 (ribosomal protein S19)
- PRSS1 (serine protease 1)
- ATAD3A (ATPase family AAA domain containing 3A)
- RPS14 (ribosomal protein S14)
- FLG2 (filaggrin 2)
- RPL31 (ribosomal protein L31)
- H1-5 (H1.5 linker histone, cluster member)
- RPL12 (ribosomal protein L12)
- ACACA (acetyl-CoA carboxylase alpha)
- CDK9 (cyclin dependent kinase 9)
- STK24 (serine/threonine kinase 24)
- RPS13 (ribosomal protein S13)
- ACTL6A (actin like 6A)
- RPS27L (ribosomal protein S27 like)
- KRT90P (keratin 90, pseudogene)
- PPP2CA (protein phosphatase 2 catalytic subunit alpha)
- PTMA (prothymosin alpha)
- EGFR (epidermal growth factor receptor)
- RPL36A (ribosomal protein L36a)
- MOS (MOS proto-oncogene, serine/threonine kinase)
- RAN (RAN, member RAS oncogene family)
- CAPN2 (calpain 2)
- TAOK1 (TAO kinase 1)
- SNRNP27 (small nuclear ribonucleoprotein U4/U6.U5 subunit 27)
- PLPBP (pyridoxal phosphate binding protein)
- PPP2CB (protein phosphatase 2 catalytic subunit beta)
- PRSS3 (serine protease 3)
- TRAF6 (TNF receptor associated factor 6)
- PPP2R1A (protein phosphatase 2 scaffold subunit Aalpha)
- TUBA1C (tubulin alpha 1c)
- STRN4 (striatin 4)
- HNRNPU (heterogeneous nuclear ribonucleoprotein U)
- CAB39 (calcium binding protein 39)
- ISOC1 (isochorismatase domain containing 1)
- SUB1 (SUB1 regulator of transcription)
- RPL19 (ribosomal protein L19)
- DYNLL1 (dynein light chain LC8-type 1)
- SNRPD2 (small nuclear ribonucleoprotein D2 polypeptide)
- TUBB4B (tubulin beta 4B class IVb)
- TCOF1 (treacle ribosome biogenesis factor 1)
- TFG (trafficking from ER to golgi regulator)
- RPL27A (ribosomal protein L27a)
- IKZF3 (IKAROS family zinc finger 3)
- HSPA5 (heat shock protein family A (Hsp70) member 5)
- NCBP2 (nuclear cap binding protein subunit 2)
- RAF1 (Raf-1 proto-oncogene, serine/threonine kinase)
- NEDD4 (NEDD4 E3 ubiquitin protein ligase)
- VBP1 (VHL binding protein 1)
- RPS4X (ribosomal protein S4 X-linked)
- RPS27 (ribosomal protein S27)
- ASNS (asparagine synthetase (glutamine-hydrolyzing))
- TRAF3IP3 (TRAF3 interacting protein 3)
- TTC4 (tetratricopeptide repeat domain 4)
- TUBB3 (tubulin beta 3 class III)
- RPL35 (ribosomal protein L35)
- SHROOM3 (shroom family member 3)
- DUSP19 (dual specificity phosphatase 19)
- HSPA8 (heat shock protein family A (Hsp70) member 8)
- GFAP (glial fibrillary acidic protein)
- STK26 (serine/threonine kinase 26)
- MAGIX (MAGI family member, X-linked)
- RPL37A (ribosomal protein L37a)
- DCTN1 (dynactin subunit 1)
- EWSR1 (EWS RNA binding protein 1)
- NDUFAF1 (NADH:ubiquinone oxidoreductase complex assembly factor 1)
- RPL29 (ribosomal protein L29)
- RPL38 (ribosomal protein L38)
- RPS3 (ribosomal protein S3)
- FGFR1OP2 (FGFR1 oncogene partner 2)
- C1QBP (complement C1q binding protein)
- SCPEP1 (serine carboxypeptidase 1)
- PTPA (protein phosphatase 2 phosphatase activator)
- AKAP9 (A-kinase anchoring protein 9)
- CAMK1 (calcium/calmodulin dependent protein kinase I)
- PLD1 (phospholipase D1)
- HSPA9 (heat shock protein family A (Hsp70) member 9)
- APP (amyloid beta precursor protein)
- HRNR (hornerin)
- PDIA4 (protein disulfide isomerase family A member 4)
- DCD (dermcidin)
- ESR2 (estrogen receptor 2)
- BMP7 (bone morphogenetic protein 7)
- MCTS1 (MCTS1 re-initiation and release factor)
- RPS3A (ribosomal protein S3A)
- GOLGA2 (golgin A2)
- MYO1E (myosin IE)
- CCM2 (CCM2 scaffold protein)
- SLC25A3 (solute carrier family 25 member 3)
- ATIC (5-aminoimidazole-4-carboxamide ribonucleotide formyltransferase/IMP cyclohydrolase)
- H1-2 (H1.2 linker histone, cluster member)
- TBCB (tubulin folding cofactor B)
